# NLS-dependent protein nuclear import complex

Organism: Dictyostelium discoideum
Source: Gene Ontology annotations
Aspect: cellular component
Evidence codes: IBA biological aspect of ancestor

A dimer consisting of an alpha and a beta-subunit that imports proteins with an NLS into the nucleus through a nuclear pore.

Genes annotated directly: part of, IBA (5):
DDB_G0272318, DDB_G0273149, DDB_G0273595, DDB_G0277993, DDB_G0278973

Identifier: GO:0042564
Parent terms: is a nucleocytoplasmic transport complex
